Organism: Homo sapiens
Source: ENCODE eCLIP, as collected in the RBP Gene Set Collection v1.0
Content: genes whose RNA carries reproducible eCLIP peaks of the protein in the named cell line

Bound RNAs (272):
ACOX1, ACTG1, ACTN4, AGAP1, AGPAT3, AGRN, ANAPC7, ANKRD11, AP3D1, APOBEC3C, APOL1, ARF3, ARFGAP3, ARHGEF10L, ARID3A, ASGR1, ASGR2, ASPSCR1, ATL2, ATP11A, ATXN2, AZIN1, B4GALNT4, BAIAP2, BCAR1,
BDH1, BET1L, BICRA, BICRAL, BLCAP, BLOC1S5-TXNDC5, BRD3, BRD9, BRF1, BSG, CAPN15, CCDC144NL-AS1, CCDC85C, CCNYL1, CDRT4, CENPA, CEP170B, CHFR, CHLSN, CLASP1, CMIP, COL18A1, COMMD4, CPT1A, CRYBB2P1,
CTBP1, CTCF, CTIF, CTSB, CXXC5, CYGB, CYP4F3, DAG1, DAZAP1, DDX6, DENR, DHRS3, DIP2C, DLGAP4-AS1, DLST, DNAJA3, DRD4, DTYMK, DYNLL2, EFCAB13-DT, EIF4H, EIF5A, EIPR1, EPS8L2, ERF,
ERGIC1, F11R, F7, FADS2, FAM120B, FAM20C, FBRSL1, FBXO31, FCF1, FCGRT, FGFR4, FGFRL1, FN3KRP, FOXK2, FOXN3, FTCD, FZR1, GAK, GATD1, GET4, GLUL, GM2A, GNB1, GOLGA3, GPR35,
GPS1, GRAMD1A, GREB1, GSE1, GTF2IRD1, GTPBP6, HDAC4, HDGF, HNF4A, IGF1R, IGF2, IGF2BP1, IGF2BP2, IGF2BP3, IGF2R, JPT2, KHSRP, KIF1C, LASP1, LCOR, LINC00511, LRP1, LRP5, MAPK8IP3, MC1R,
MCF2L, MCFD2, MCRIP1, MGAT1, MGRN1, MIA2, MINK1, MIR3177, MIR34AHG, MLLT10, MLXIPL, MRPS16, MSI2, MTA1, MTG1, NACC2, NEAT1, NEK6, NINL, NKD1, NME4, NUTF2, NXN, OAZ1, P2RX5-TAX1BP3,
PAICS, PCGF3, PCMTD2, PCSK6, PCYOX1, PDK2, PDPK1, PEG3, PFDN1, PGAM5, PHC2, PHYHIPL, PIEZO1, PIGQ, PIGT, PKM, PLBD2, PLXNB1, PPIL1, PPP2R2D, PPP4R2, PPP6R3, PRKCSH, PRKCZ, PRPF6,
PRRC2B, PRTG, PTBP1, PTGES3, PTP4A3, PTPA, PTPRF, PTPRN2, PTPRU, PUM1, PUM2, PVT1, RALGDS, RANBP1, REXO1, RHBG, RPH3AL, RPS15A, RPTOR, RRM2, RXRA, SACM1L, SARDH, SARS2, SBNO2,
SDC1, SEC16A, SEC61A1, SELENOP, SELENOT, SEPTIN9, SERPINA5, SFT2D2, SH3BP4, SHANK2, SIK3, SKI, SLC12A7, SLC23A2, SLC25A10, SLC2A1, SLC35F6, SLC39A14, SLC5A9, SLC7A5, SMARCD1, SNORD3B-1, SPATS2, SPC24, SPIRE2,
SPPL2B, SSR1, SUN1, SURF4, TAF4, TAX1BP3, TBL1X, TCF7L2, TEX22, TFDP1, TGFBR2, THEM6, TIMM50, TMBIM6, TMEM109, TMEM181, TMT1A, TNRC18, TNS1, TNS3, TPCN2, TRAP1, TRIM71, TTC3, TTC6,
TVP23C-CDRT4, TXLNA, TXNDC5, UCKL1, UICLM, USP22, VAV2, VHL, VWA1, VWCE, WDR27, WDR4, WNK2, YWHAE, ZC3H3, ZFPM1, ZGPAT, ZIM2, ZMYND8, ZNF516, ZNF644, ZNF787

RNA-binding protein and cell line: STAU2 HepG2
